Organism: Homo sapiens
Source: Enrichr library DSigDB
Set type: genes related to a drug: targets, kinase assay hits, perturbation signatures and literature links
Resource: http://tanlab.ucdenver.edu/DSigDB/DSigDBv1.0/

Genes (11):
ACHE AR CNR1 CYP19A1 ESR1 FAAH NR1H4 NR3C1 PPARD PPARG VDR

Gene list: Chlorpyrifos oxon TTD 00007150
